PC(14:1(9Z)/18:3(6Z,9Z,12Z))
Homo sapiens, Harmonizome dataset HMDB Metabolites of Enzymes

Link: http://www.hmdb.ca/metabolites/HMDB07908
Set type: metabolite
Association: protein-metabolite associations by manual literature curation
Measurement: association by literature curation

Genes (77):
- PLA2G3 (phospholipase A2 group III)
- LPCAT2 (lysophosphatidylcholine acyltransferase 2)
- PITPNA (phosphatidylinositol transfer protein alpha)
- PLA2G4A (phospholipase A2 group IVA)
- ATP10D (ATPase phospholipid transporting 10D (putative))
- PLA2G4E (phospholipase A2 group IVE)
- ABCB4 (ATP binding cassette subfamily B member 4)
- ATP8B4 (ATPase phospholipid transporting 8B4 (putative))
- LPCAT1 (lysophosphatidylcholine acyltransferase 1)
- SCGB1A1 (secretoglobin family 1A member 1)
- PLSCR3 (phospholipid scramblase 3)
- PCTP (phosphatidylcholine transfer protein)
- CEPT1 (choline/ethanolamine phosphotransferase 1)
- PLCD3 (phospholipase C delta 3)
- PEBP4 (phosphatidylethanolamine binding protein 4)
- PITPNM1 (phosphatidylinositol transfer protein membrane associated 1)
- PLA2G12B (phospholipase A2 group XIIB)
- PLA2G2C (phospholipase A2 group IIC)
- PLA2G4C (phospholipase A2 group IVC)
- LYPLA2 (lysophospholipase 2)
- PLTP (phospholipid transfer protein)
- PNPLA6 (patatin like domain 6, lysophospholipase)
- CHKA (choline kinase alpha)
- ATP8B2 (ATPase phospholipid transporting 8B2)
- PTDSS1 (phosphatidylserine synthase 1)
- PLSCR1 (phospholipid scramblase 1)
- ATP11A (ATPase phospholipid transporting 11A)
- PLSCR4 (phospholipid scramblase 4)
- PCYT1B (phosphate cytidylyltransferase 1B, choline)
- PLA2G15 (phospholipase A2 group XV)
- ATP8B3 (ATPase phospholipid transporting 8B3)
- ATP8B1 (ATPase phospholipid transporting 8B1)
- PLA2G4B (phospholipase A2 group IVB)
- PLA2G10 (phospholipase A2 group X)
- PLA2G1B (phospholipase A2 group IB)
- SGMS2 (sphingomyelin synthase 2)
- PLA2G4F (phospholipase A2 group IVF)
- PEBP1 (phosphatidylethanolamine binding protein 1)
- PLB1 (phospholipase B1)
- ATP11C (ATPase phospholipid transporting 11C (ATP11C blood group))
- CHPT1 (choline phosphotransferase 1)
- PLD1 (phospholipase D1)
- PLD6 (phospholipase D family member 6)
- PLSCR5 (phospholipid scramblase family member 5)
- PITPNM2 (phosphatidylinositol transfer protein membrane associated 2)
- CLC (Charcot-Leyden crystal galectin)
- ATP11B (ATPase phospholipid transporting 11B (putative))
- LRAT (lecithin retinol acyltransferase)
- PLD3 (phospholipase D family member 3)
- PLA2G2D (phospholipase A2 group IID)
- BDH1 (3-hydroxybutyrate dehydrogenase 1)
- PEMT (phosphatidylethanolamine N-methyltransferase)
- PITPNM3 (PITPNM family member 3)
- PCYT1A (phosphate cytidylyltransferase 1A, choline)
- SGMS1 (sphingomyelin synthase 1)
- PLA2G5 (phospholipase A2 group V)
- PLA2G2A (phospholipase A2 group IIA)
- PLD4 (phospholipase D family member 4)
- PLA2G2E (phospholipase A2 group IIE)
- ATP8A1 (ATPase phospholipid transporting 8A1)
- ATP10A (ATPase phospholipid transporting 10A (putative))
- PLA2G6 (phospholipase A2 group VI)
- PLD2 (phospholipase D2)
- APOA5 (apolipoprotein A5)
- ARFGAP1 (ARF GTPase activating protein 1)
- LCAT (lecithin-cholesterol acyltransferase)
- PLA2G12A (phospholipase A2 group XIIA)
- ATP10B (ATPase phospholipid transporting 10B (putative))
- PITPNB (phosphatidylinositol transfer protein beta)
- LYPLA1 (lysophospholipase 1)
- ATP8A2 (ATPase phospholipid transporting 8A2)
- PLA2G2F (phospholipase A2 group IIF)
- ATP9A (ATPase phospholipid transporting 9A)
- LPCAT3 (lysophosphatidylcholine acyltransferase 3)
- PLA2G4D (phospholipase A2 group IVD)
- MOGAT2 (monoacylglycerol O-acyltransferase 2)
- PLSCR2 (phospholipid scramblase 2)
